regulation of skeletal muscle cell differentiation (GO:2001014)
Homo sapiens, miEAA, GO Annotations indirect mature

microRNAs (85):
- hsa-miR-6837-3p
- hsa-miR-509-3p
- hsa-miR-27b-3p
- hsa-miR-377-3p
- hsa-miR-125a-5p
- hsa-miR-6883-3p
- hsa-miR-4311
- hsa-miR-520c-3p
- hsa-miR-320a-3p
- hsa-miR-539-3p
- hsa-miR-106b-5p
- hsa-let-7b-5p
- hsa-miR-5590-3p
- hsa-miR-6843-3p
- hsa-miR-15b-5p
- hsa-miR-8485
- hsa-miR-1276
- hsa-miR-142-5p
- hsa-miR-5011-5p
- hsa-miR-1277-5p
- hsa-miR-373-3p
- hsa-miR-520b-3p
- hsa-miR-3611
- hsa-miR-142-3p
- hsa-miR-519d-3p
- hsa-miR-218-5p
- hsa-miR-744-5p
- hsa-miR-3683
- hsa-miR-23a-3p
- hsa-miR-145-5p
- hsa-miR-1-3p
- hsa-miR-519a-3p
- hsa-miR-302d-3p
- hsa-miR-338-5p
- hsa-miR-3925-3p
- hsa-miR-205-5p
- hsa-miR-6073
- hsa-miR-92a-3p
- hsa-miR-519e-5p
- hsa-miR-515-5p
- hsa-miR-3681-3p
- hsa-miR-766-3p
- hsa-miR-130b-3p
- hsa-miR-3613-5p
- hsa-miR-3606-5p
- hsa-miR-10a-5p
- hsa-miR-519b-3p
- hsa-miR-1273c
- hsa-miR-216a-3p
- hsa-miR-513a-5p
- hsa-miR-520e-3p
- hsa-miR-520d-3p
- hsa-miR-340-5p
- hsa-miR-302c-3p
- hsa-miR-17-5p
- hsa-miR-5195-3p
- hsa-miR-432-3p
- hsa-miR-18a-3p
- hsa-miR-520a-3p
- hsa-miR-20a-5p
- hsa-miR-378c
- hsa-miR-302a-3p
- hsa-miR-24-3p
- hsa-miR-583
- hsa-miR-6848-3p
- hsa-miR-6754-3p
- hsa-miR-1266-3p
- hsa-miR-18a-5p
- hsa-miR-190a-3p
- hsa-miR-93-5p
- hsa-miR-27a-3p
- hsa-miR-128-3p
- hsa-miR-132-3p
- hsa-miR-454-5p
- hsa-miR-519c-3p
- hsa-miR-20b-5p
- hsa-miR-372-3p
- hsa-miR-601
- hsa-miR-412-3p
- hsa-miR-331-3p
- hsa-miR-3185
- hsa-miR-302e
- hsa-miR-155-5p
- hsa-miR-302b-3p
- hsa-miR-5690
